# SEMA3F-AS1

Organism: Homo sapiens
Source: Enrichr library lncHUB lncRNA Co-Expression
Set type: genes whose expression correlates most with the named gene across public RNA-seq samples
Resource: https://amp.pharm.mssm.edu/lnchub/

Genes (100):
- ACIN1 (apoptotic chromatin condensation inducer 1)
- AGAP4 (ArfGAP with GTPase domain, ankyrin repeat and PH domain 4)
- AGAP5 (ArfGAP with GTPase domain, ankyrin repeat and PH domain 5)
- AGAP6 (ArfGAP with GTPase domain, ankyrin repeat and PH domain 6)
- AKAP17A (A-kinase anchoring protein 17A)
- AKAP8L (A-kinase anchoring protein 8 like)
- ANAPC2 (anaphase promoting complex subunit 2)
- ANKS3 (ankyrin repeat and sterile alpha motif domain containing 3)
- APBB3 (amyloid beta precursor protein binding family B member 3)
- ARGLU1 (arginine and glutamate rich 1)
- ARIH2 (ariadne RBR E3 ubiquitin protein ligase 2)
- ATG4B (autophagy related 4B cysteine peptidase)
- C3orf62 (chromosome 3 open reading frame 62)
- CCDC12 (coiled-coil domain containing 12)
- CCNL2 (cyclin L2)
- CDK3 (cyclin dependent kinase 3)
- CDK5RAP3 (CDK5 regulatory subunit associated protein 3)
- CENATAC (centrosomal AT-AC splicing factor)
- CENPT (centromere protein T)
- CHKB (choline kinase beta)
- CHKB-CPT1B (CHKB-CPT1B readthrough (NMD candidate))
- CIRBP (cold inducible RNA binding protein)
- CLASRP (CLK4 associating serine/arginine rich protein)
- CLK1 (CDC like kinase 1)
- CLK3 (CDC like kinase 3)
- CXXC1 (CXXC finger protein 1)
- DALRD3 (DALR anticodon binding domain containing 3)
- DDX39B (DExD-box helicase 39B)
- DMAP1 (DNA methyltransferase 1 associated protein 1)
- DPH7 (diphthamide biosynthesis 7)
- E4F1 (E4F transcription factor 1)
- EME2 (essential meiotic structure-specific endonuclease subunit 2)
- EWSR1 (EWS RNA binding protein 1)
- FAM156A (family with sequence similarity 156 member A)
- FAM156B (family with sequence similarity 156 member B)
- FAM193B (family with sequence similarity 193 member B)
- GIGYF1 (GRB10 interacting GYF protein 1)
- HEMK1 (HemK methyltransferase 1, mitochondrial release factors N(5)-glutamine)
- HEXD (hexosaminidase D)
- HNRNPDL (heterogeneous nuclear ribonucleoprotein D like)
- ING5 (inhibitor of growth family member 5)
- INTS11 (integrator complex subunit 11)
- IP6K2 (inositol hexakisphosphate kinase 2)
- LMBR1L (limb development membrane protein 1 like)
- LUC7L (LUC7 like)
- LY6G5B (lymphocyte antigen 6 family member G5B)
- MAN2C1 (mannosidase alpha class 2C member 1)
- METTL3 (methyltransferase 3, N6-adenosine-methyltransferase complex catalytic subunit)
- MZF1 (myeloid zinc finger 1)
- NEIL1 (nei like DNA glycosylase 1)
- NEURL4 (neuralized E3 ubiquitin protein ligase 4)
- NISCH (nischarin)
- NPIPA2 (nuclear pore complex interacting protein family member A2)
- NPIPA3 (nuclear pore complex interacting protein family member A3)
- NPIPA5 (nuclear pore complex interacting protein family member A5)
- NPIPA7 (nuclear pore complex interacting protein family member A7)
- NPIPA8 (nuclear pore complex interacting protein family member A8)
- NPIPA9 (nuclear pore complex interacting protein family member A9)
- NPIPB11 (nuclear pore complex interacting protein family member B11)
- NPIPB12 (nuclear pore complex interacting protein family member B12)
- NPIPB7 (nuclear pore complex interacting protein family member B7)
- NXF1 (nuclear RNA export factor 1)
- OSGEP (O-sialoglycoprotein endopeptidase)
- PABPN1 (poly(A) binding protein nuclear 1)
- PIDD1 (p53-induced death domain protein 1)
- PILRB (paired immunoglobin like type 2 receptor beta)
- PLA2G6 (phospholipase A2 group VI)
- PRKRIP1 (PRKR interacting protein 1)
- RBM5 (RNA binding motif protein 5)
- RBM6 (RNA binding motif protein 6)
- RHOT2 (ras homolog family member T2)
- RSRP1 (arginine and serine rich protein 1)
- SAFB (scaffold attachment factor B)
- SAFB2 (scaffold attachment factor B2)
- SDR39U1 (short chain dehydrogenase/reductase family 39U member 1)
- SFSWAP (splicing factor SWAP)
- SGSM2 (small G protein signaling modulator 2)
- SH2B1 (SH2B adaptor protein 1)
- SNRNP70 (small nuclear ribonucleoprotein U1 subunit 70)
- SPG7 (SPG7 matrix AAA peptidase subunit, paraplegin)
- SPSB3 (splA/ryanodine receptor domain and SOCS box containing 3)
- SRSF5 (serine and arginine rich splicing factor 5)
- SUGP1 (SURP and G-patch domain containing 1)
- SUGP2 (SURP and G-patch domain containing 2)
- TAF1C (TATA-box binding protein associated factor, RNA polymerase I subunit C)
- TEPSIN (TEPSIN adaptor related protein complex 4 accessory protein)
- TTLL3 (tubulin tyrosine ligase like 3)
- TUBGCP6 (tubulin gamma complex component 6)
- UPF3A (UPF3A regulator of nonsense mediated mRNA decay)
- USP20 (ubiquitin specific peptidase 20)
- WDR6 (WD repeat domain 6)
- YJU2B (YJU2 splicing factor homolog B)
- ZBTB48 (zinc finger and BTB domain containing 48)
- ZNF266 (zinc finger protein 266)
- ZNF276 (zinc finger protein 276)
- ZNF337 (zinc finger protein 337)
- ZNF692 (zinc finger protein 692)
- ZNF76 (zinc finger protein 76)
- ZNF783 (zinc finger protein 783)
- ZNF839 (zinc finger protein 839)
